Organism: Danio rerio
Source: Alliance of Genome Resources disease annotations
Evidence codes: IEA electronic annotation

Associated genes (1):
- thap1 (THAP domain containing, apoptosis associated protein 1): implicated via orthology, IEA based on THAP1 (Hsa), Thap1 (Mmu)

Disease: torsion dystonia 6
A generalized dystonia that is characterized by early-onset generalised dystonia typically involing the craniocervical region with spasmodic dysphonia that has material basis in autosomal dominant inheritance of heterozygous mutation in the THAP domain containing 1 gene (THAP1) on chromosome 8p11.
Identifier: DOID:0090039
Synonyms: DYT6; THAP1-RELATED DISORDER; Torsion dystonia adult onset mixed type
Parent terms: is a autosomal dominant disease; is a Dystonia Musculorum Deformans
